Phenotype: Hippocampal sclerosis
Species: Homo sapiens
Database: Human Phenotype Ontology gene annotations
Description: Hippocampal sclerosis is a neuropathologic finding characterized by neuronal loss and gliosis in the CA-1 and subiculum of the hippocampus.
Identifier: HP:0033715
Synonyms: Mesial temporal sclerosis
Parent terms: is a Gliosis; is a Abnormal hippocampus morphology

Genes with this phenotype in their diseases (3):
- PPP2R5C (protein phosphatase 2 regulatory subunit B'gamma): Houge-Janssens syndrome 4 (OMIM:621185, 2/2)
- COQ4 (coenzyme Q4): Spastic Ataxia 10, Autosomal Recessive (OMIM:620666, 1/3)
- CNTN2 (contactin 2): epilepsy, familial adult myoclonic, 5 (OMIM:615400, 1/5)

Genes in whose patients this phenotype was looked for and not seen (1):
- RNU4-2 (RNA, U4 small nuclear 2): neurodevelopmental disorder with hypotonia, brain anomalies, distinctive facies, and absent language (OMIM:620851, 0/45)
